Phenotype: Lack of spontaneous play
Species: Homo sapiens
Database: Human Phenotype Ontology gene annotations
Identifier: HP:0000721
Parent terms: is a Abnormal play

Genes with this phenotype in their diseases (4):
- MECP2 (methyl-CpG binding protein 2): autistic disorder (OMIM:300496)
- NLGN3 (neuroligin 3): autism, susceptibility to, X-linked 1 (OMIM:300425); autism (OMIM:209850)
- NLGN4X (neuroligin 4 X-linked): autism, susceptibility to, X-linked 2 (OMIM:300495); autism (OMIM:209850)
- SNRPN (small nuclear ribonucleoprotein polypeptide N): autism (OMIM:209850)
